TGFBRAP1
Homo sapiens, miEAA, miRTarBase mature

microRNAs (20):
hsa-miR-122-5p hsa-miR-181a-5p hsa-miR-181c-5p hsa-miR-218-5p hsa-miR-2681-3p hsa-miR-3945 hsa-miR-4253 hsa-miR-4428 hsa-miR-4659a-3p hsa-miR-4659b-3p hsa-miR-4711-5p hsa-miR-4729 hsa-miR-5696 hsa-miR-628-3p hsa-miR-6501-3p hsa-miR-6862-5p hsa-miR-6875-3p hsa-miR-7112-3p hsa-miR-892c-5p hsa-miR-92a-3p
